Organism: Mus musculus
Source: DIANA-TarBase v9

Targets supported by HITS-CLIP (1):
- Map3k1 (mitogen-activated protein kinase kinase kinase 1)

microRNA: mmu-miR-7221-3p
